GO term: glyoxalase III activity
Species: Gallus gallus
Database: Gene Ontology annotations
Description: Catalysis of the reaction: methylglyoxal + H2O = D-lactate.
Identifier: GO:0019172
Synonyms: (R)-lactate hydro-lyase; D-lactate dehydratase
Parent terms: is a hydro-lyase activity
Aspect: molecular function
Evidence codes: IBA biological aspect of ancestor

Genes annotated directly (2):
- PARK7 (Parkinsonism associated deglycase): enables, IBA
- PDDC1 (Parkinson disease 7 domain containing 1): enables, IBA
